GO term: positive regulation of base-excision repair
Species: Sus scrofa
Database: Gene Ontology annotations
Description: Any process that activates or increases the frequency, rate or extent of base-excision repair.
Identifier: GO:1905053
Synonyms: positive regulation of BER; up regulation of base-excision repair; up regulation of BER; up-regulation of base-excision repair; up-regulation of BER; upregulation of base-excision repair
Parent terms: is a positive regulation of DNA repair; is a regulation of base-excision repair
Regulates: positively regulates base-excision repair
Aspect: biological process
Evidence codes: IBA biological aspect of ancestor

Genes annotated directly (1):
- FAM168A (family with sequence similarity 168 member A): involved in, IBA
